GO term: hydrolase activity, acting on ester bonds
Species: Dictyostelium discoideum
Database: Gene Ontology annotations
Description: Catalysis of the hydrolysis of any ester bond.
Identifier: GO:0016788
Synonyms: esterase activity
Parent terms: is a hydrolase activity
Child terms with annotated genes: single-stranded DNA endonuclease activity (5); ribonuclease MRP activity (1); exonuclease activity (50); lipase activity (58); thiolester hydrolase activity (21); DNA endonuclease activity, producing 5'-phosphomonoesters (6); DNA endonuclease activity, producing 3'-phosphomonoesters (18); RNA endonuclease activity producing 5'-phosphomonoesters, hydrolytic mechanism (26); double-stranded RNA-specific ribonuclease activity (7); phosphoric ester hydrolase activity (183); flap endonuclease activity (5); carboxylic ester hydrolase activity (46); N-acetyltaurine hydrolase activity (1)
Aspect: molecular function
Further genes annotated only to more specific terms: 353
Evidence codes: IBA biological aspect of ancestor; IDA direct assay; IEA electronic annotation

Genes annotated directly (1):
- cryS (crystal protein): enables, IDA PMID:9770377

Genes annotated directly: enables, IEA (20):
- DDB_G0282531 (tatD-related DNAse)
- polA (3'-5' exonuclease domain-containing protein)
- DDB_G0285437 (hypothetical protein)
- repG (flap structure specific endonuclease 1)
- DDB_G0268964 (hypothetical protein)
- xrn2 (5'-3' exoribonuclease)
- DDB_G0287397 (TatD-related deoxyribonuclease)
- DDB_G0280525 (hypothetical protein)
- esd (S-formylglutathione hydrolase)
- DDB_G0295733 (thioesterase superfamily protein)
- DDB_G0268966 (hypothetical protein)
- DDB_G0276083 (carboxylic ester hydrolase)
- DDB_G0289161 (hypothetical protein)
- DDB_G0294290 (xeroderma pigmentosum group G family protein)
- DDB_G0268740 (carboxylic ester hydrolase)
- DDB_G0272785 (hypothetical protein)
- DDB_G0269630 (TatD-related deoxyribonuclease)
- DDB_G0280259 (hypothetical protein)
- mtmr15 (myotubularin related protein 15)
- DDB_G0278649 (hypothetical protein)

Genes annotated directly: enables, IBA (6):
DDB_G0279355, DDB_G0283451, DDB_G0278297, DDB_G0284077, DDB_G0286581, DDB_G0274199
